# MP_HYPOALGESIA

Organism: Mus musculus
Source: MSigDB 2026.2.Mm, Mammalian Phenotype Ontology

decreased sensitivity to painful stimuli; can be due to chemical intervention, neuropathies or due to damage to soft tissue containing nociceptors or injury to a peripheral nerve; it can be primary (at the site of the injury) or secondary (in the surrounding undamaged area)

Members (174):
9430015G10Rik, Abcc4, Adcy1, Adcy8, Adora2a, Agtr2, Arid1b, Asah1, Asic3, Atp1a3, Atpsckmt, Bambi, Bbs2, Bbs4, Bdkrb1, Cacna1a, Cacna1b, Cacna2d3, Calca, Capn7, Cckbr, Cdca8, Cdk5r1, Cfap276, Chd7,
Clcn6, Clp1, Cnr1, Cp, Cpe, Ctsc, Dhtkd1, Drgx, Dtnbp1, Echs1, Ednrb, Elp1, Eps15l1, Erbin, Esr1, Esr2, Faah, Flnc, Fmr1, Frzb, Fxr2, Gabbr1, Galr2, Gbx1, Git2,
Gpr3, Gpr82, Gria1, Gria3, Gria4, Grik1, Grik5, Grk5, Grm5, Gt(ROSA)26Sor, Hdac4, Hdc, Hivep2, Hmgn3, Hoxb13, Hoxb8, Hoxd1, Hpcal4, Htr1f, Htr3a, Htr7, Ighmbp2, Il10, Ireb2, Kcna6,
Kcnip3, Kif1a, Kmt2d, Kmt5b, Lep, Lgals1, Lpar5, Lpcat2, Lxn, Madd, Map4k5, Marveld1, Mcph1, Mecp2, Mgll, Mir29a, Mir34a, Mmp16, Mmp9, Mrgprd, Myt1l, Nav2, Ndn, Ndufs4, Nf2,
Nfkb1, Ngf, Nmur2, Npc1, Npepps, Ntrk1, Ntsr2, Oprm1, Osm, Oxa1l, P2rx3, P2rx6, Pcsk2, Pirt, Pomk, Ppm1f, Prkar1b, Prlhr, Prokr1, Prx, Ptger1, Ptgir, Ptgs1, Ptgs2, Ptprz1,
Rab18, Rac3, Ralbp1, Rapgefl1, Rars1, Retreg1, Rnf170, Scn10a, Scn9a, Shank3, Slc12a5, Slc33a1, Slc45a4, Slc5a7, Slc6a2, Slc6a9, Smc6, Sod1, Spp1, Stmn2, Stoml3, Tac1, Tacr1, Tafa1, Tafa4,
Tecpr2, Timm8a1, Tlr4, Tmem87a, Tmprss9, Tpp1, Trim2, Trim23, Trpa1, Trpc6, Trpm3, Trpm8, Trpv1, Trpv3, Trpv4, Tsc1, Tshz3, Uchl1, Ucp2, Usp14, Vwa1, Whrn, Zfhx2, Zfp106

Exact source: MP:0003043
